Disease: spondyloepimetaphyseal dysplasia with joint laxity type 1
Species: Rattus norvegicus
Database: Rat Genome Database disease ontology annotations
Description: A spondyloepimetaphyseal dysplasia with joint laxity characterized by vertebral abnormalities and ligamentous laxity that result in spinal misalignment and progressive severe kyphoscoliosis, thoracic asymmetry, and respiratory compromise that has material basis in homozygous or compound heterozygous mutation in the B3GALT6 gene on chromosome 1p36.33.
Identifier: DOID:0112198
Synonyms: SEMDJL1; spondyloepimetaphyseal dysplasia with joint laxity type 1, with or without fractures
Parent terms: is a autosomal recessive disease; is a spondyloepimetaphyseal dysplasia with joint laxity
Evidence codes: ISO sequence orthology

Genes annotated directly (1):
- B3galt6 (Beta-1,3-galactosyltransferase 6): ISO from OMIM; ISO from ClinVar PMID:23664117
